Disease: Laryngeal Cleft
Species: Homo sapiens
Database: Rat Genome Database disease ontology annotations
Identifier: DOID:9009047
Synonyms: Anterior submucous laryngeal cleft; Congenital laryngeal clefts; Posterior laryngeal cleft (PLC)
Parent terms: is a Congenital Abnormalities
Evidence codes: IAGP association of genotype and phenotype

Genes annotated directly (6):
- ARID1B (AT-rich interaction domain 1B): IAGP from ClinVar PMID:25674384
- HARS1 (histidyl-tRNA synthetase 1): IAGP from ClinVar PMID:17576681; IAGP from ClinVar PMID:25741868
- MKS1 (MKS transition zone complex subunit 1): IAGP from ClinVar PMID:16415886
- POLR3A (RNA polymerase III subunit A): IAGP from ClinVar PMID:25741868
- SMARCE1 (SWI/SNF related BAF chromatin remodeling complex subunit E1): IAGP from ClinVar PMID:25741868
- TYR (tyrosinase): IAGP from ClinVar PMID:1429711; IAGP from ClinVar PMID:16907708

Genes annotated directly: IAGP from ClinVar (4):
- FRMPD4 (FERM and PDZ domain containing 4)
- CUX1 (cut like homeobox 1)
- CAMK2B (calcium/calmodulin dependent protein kinase II beta)
- IFT140 (intraflagellar transport 140)
